Organism: Mus musculus
Source: Enrichr library MGI Mammalian Phenotype 2017
Set type: genes associated with a phenotype

Genes (34):
- Mir150 (microRNA 150)
- Zap70 (zeta-chain (TCR) associated protein kinase)
- Fcgr2b (Fc receptor, IgG, low affinity IIb)
- Lyn (Lyn proto-oncogene, Src family tyrosine kinase)
- Abcb1b (ATP-binding cassette, sub-family B member 1B)
- Fas (Fas cell surface death receptor)
- Mysm1 (myb-like, SWIRM and MPN domains 1)
- Cabin1 (calcineurin binding protein 1)
- Pdcd1 (programmed cell death 1)
- Npy1r (neuropeptide Y receptor Y1)
- Tnip1 (TNFAIP3 interacting protein 1)
- Igha (immunoglobulin heavy constant alpha)
- Il6st (interleukin 6 signal transducer)
- Fasl (Fas ligand)
- Cyld (CYLD lysine 63 deubiquitinase)
- Ch25h (cholesterol 25-hydroxylase)
- Mgat5b (mannoside acetylglucosaminyltransferase 5, isoenzyme B)
- Il2 (interleukin 2)
- Dlk1 (delta like non-canonical Notch ligand 1)
- Cd79a (CD79A antigen (immunoglobulin-associated alpha))
- Timd4 (T cell immunoglobulin and mucin domain containing 4)
- B3gnt5 (UDP-GlcNAc:betaGal beta-1,3-N-acetylglucosaminyltransferase 5)
- Rgs13 (regulator of G-protein signaling 13)
- Pkn1 (protein kinase N1)
- Ash1l (ASH1 like histone lysine methyltransferase)
- Lgals2 (lectin, galactose-binding, soluble 2)
- Tnfrsf21 (tumor necrosis factor receptor superfamily, member 21)
- Tnfrsf9 (tumor necrosis factor receptor superfamily, member 9)
- Il13ra2 (interleukin 13 receptor, alpha 2)
- Tank (TRAF family member-associated Nf-kappa B activator)
- Siae (sialic acid acetylesterase)
- Crtc1 (CREB regulated transcription coactivator 1)
- Il13 (interleukin 13)
- Zscan10 (zinc finger and SCAN domain containing 10)

Gene list: MP:0008501 increased IgG2b level
